Organism: Homo sapiens
Source: Harmonizome dataset HMDB Metabolites of Enzymes
Set type: metabolite
Association: protein-metabolite associations by manual literature curation
Measurement: association by literature curation

Genes (108):
- ARHGEF28 (Rho guanine nucleotide exchange factor 28)
- CDC42BPA (CDC42 binding protein kinase alpha)
- PLCG1 (phospholipase C gamma 1)
- KSR1 (kinase suppressor of ras 1)
- PRKCQ (protein kinase C theta)
- SGMS2 (sphingomyelin synthase 2)
- PLEKHM3 (pleckstrin homology domain containing M3)
- PLCB3 (phospholipase C beta 3)
- PLCD1 (phospholipase C delta 1)
- PRKCE (protein kinase C epsilon)
- DGAT2 (diacylglycerol O-acyltransferase 2)
- ARAF (A-Raf proto-oncogene, serine/threonine kinase)
- PRKCH (protein kinase C eta)
- ARHGEF2 (Rho/Rac guanine nucleotide exchange factor 2)
- DGKD (diacylglycerol kinase delta)
- DGKE (diacylglycerol kinase epsilon)
- LIPG (lipase G, endothelial type)
- PRKCA (protein kinase C alpha)
- DAGLB (diacylglycerol lipase beta)
- DGKB (diacylglycerol kinase beta)
- LIPC (lipase C, hepatic type)
- CDIPT (CDP-diacylglycerol--inositol 3-phosphatidyltransferase)
- DGKK (diacylglycerol kinase kappa)
- ROCK1 (Rho associated coiled-coil containing protein kinase 1)
- TRPC7 (transient receptor potential cation channel subfamily C member 7)
- RASGRP4 (RAS guanyl releasing protein 4)
- DGAT2L6 (diacylglycerol O-acyltransferase 2 like 6)
- PLCE1 (phospholipase C epsilon 1)
- PRKCI (protein kinase C iota)
- TNS2 (tensin 2)
- PNLIPRP1 (pancreatic lipase related protein 1)
- RASGRP2 (RAS guanyl releasing protein 2)
- STAC3 (SH3 and cysteine rich domain 3)
- PLCZ1 (phospholipase C zeta 1)
- CDC42BPB (CDC42 binding protein kinase beta)
- DGKH (diacylglycerol kinase eta)
- DAGLA (diacylglycerol lipase alpha)
- CEL (carboxyl ester lipase)
- CIT (citron rho-interacting serine/threonine kinase)
- PRKCZ (protein kinase C zeta)
- PLPP3 (phospholipid phosphatase 3)
- DGKA (diacylglycerol kinase alpha)
- KSR2 (kinase suppressor of ras 2)
- MOGAT3 (monoacylglycerol O-acyltransferase 3)
- PLCB2 (phospholipase C beta 2)
- RASSF1 (Ras association domain family member 1)
- PNPLA3 (patatin like domain 3, 1-acylglycerol-3-phosphate O-acyltransferase)
- PLCD4 (phospholipase C delta 4)
- UNC13B (unc-13 homolog B)
- DGKI (diacylglycerol kinase iota)
- GAL3ST1 (galactose-3-O-sulfotransferase 1)
- TRPC3 (transient receptor potential cation channel subfamily C member 3)
- PNPLA4 (patatin like domain 4, phospholipase and triacylglycerol lipase)
- PRKCB (protein kinase C beta)
- DGKG (diacylglycerol kinase gamma)
- CDS2 (CDP-diacylglycerol synthase 2)
- DGKQ (diacylglycerol kinase theta)
- SLC27A1 (solute carrier family 27 member 1)
- PRKCG (protein kinase C gamma)
- ROCK2 (Rho associated coiled-coil containing protein kinase 2)
- PRKD3 (protein kinase D3)
- AKAP13 (A-kinase anchoring protein 13)
- PCYT1A (phosphate cytidylyltransferase 1A, choline)
- PLCH2 (phospholipase C eta 2)
- PLPP2 (phospholipid phosphatase 2)
- PNPLA2 (patatin like domain 2, triacylglycerol lipase)
- ARHGAP29 (Rho GTPase activating protein 29)
- PITPNM1 (phosphatidylinositol transfer protein membrane associated 1)
- PNLIPRP2 (pancreatic lipase related protein 2 (gene/pseudogene))
- PLEKHM1 (pleckstrin homology and RUN domain containing M1)
- AGK (acylglycerol kinase)
- LPL (lipoprotein lipase)
- UNC13A (unc-13 homolog A)
- CDC42BPG (CDC42 binding protein kinase gamma)
- SGMS1 (sphingomyelin synthase 1)
- MOGAT2 (monoacylglycerol O-acyltransferase 2)
- DGAT1 (diacylglycerol O-acyltransferase 1)
- LIPF (lipase F, gastric type)
- MOGAT1 (monoacylglycerol O-acyltransferase 1)
- RASGRP1 (RAS guanyl releasing protein 1)
- PGS1 (phosphatidylglycerophosphate synthase 1)
- CHPT1 (choline phosphotransferase 1)
- PLCB4 (phospholipase C beta 4)
- GMIP (GEM interacting protein)
- AWAT1 (acyl-CoA wax alcohol acyltransferase 1)
- VAV2 (vav guanine nucleotide exchange factor 2)
- PLPP1 (phospholipid phosphatase 1)
- LIPE (lipase E, hormone sensitive type)
- PRKCD (protein kinase C delta)
- AWAT2 (acyl-CoA wax alcohol acyltransferase 2)
- PRKD1 (protein kinase D1)
- ARHGAP45 (Rho GTPase activating protein 45)
- PNLIPRP3 (pancreatic lipase related protein 3)
- RAF1 (Raf-1 proto-oncogene, serine/threonine kinase)
- PLCG2 (phospholipase C gamma 2)
- UNC13C (unc-13 homolog C)
- DEF8 (differentially expressed in FDCP 8 homolog)
- VAV3 (vav guanine nucleotide exchange factor 3)
- TRPC6 (transient receptor potential cation channel subfamily C member 6)
- CDS1 (CDP-diacylglycerol synthase 1)
- MYO9B (myosin IXB)
- RAPGEF2 (Rap guanine nucleotide exchange factor 2)
- PNLIP (pancreatic lipase)
- PLCH1 (phospholipase C eta 1)
- PLCB1 (phospholipase C beta 1)
- PRKD2 (protein kinase D2)
- PLCD3 (phospholipase C delta 3)
- BRAF (B-Raf proto-oncogene, serine/threonine kinase)

Set: DG(18:4n3/0:0/22:6n3)
Link: http://www.hmdb.ca/metabolites/HMDB56376
